Organism: Homo sapiens
Source: DoRothEA, low-confidence levels D and E
Confidence scale: A (highest, curated) to E (lowest, predicted from motifs or co-expression)

Confidence E, negative mode of regulation (1):
- NPSR1 (neuropeptide S receptor 1)

Confidence E, positive mode of regulation (1207):
PAQR3, CST5, OR8H1, SP6, ZSCAN30, OSGIN1, TOX2, VAMP4, CHTOP, BRAF, KLHL30, FOXO3, SCML4, PSME1, SLC37A3, EXOC2, FXN, TBC1D1, G2E3, MRPL4, ZNF460, RGP1, SPSB3, CNIH2, ATP5F1E,
TMEM229A, TM2D1, CCND3, UBE2S, UNC5B, ENPP2, IL33, LAMTOR2, COX5A, MRAP2, H2BW1, DNAJC13, CPEB3, LRRC7, MAD2L2, PLXNB3, EPDR1, BTAF1, ATOSA, RORB, SLC25A36, OOEP, ZNF821, CCDC167, GBA2,
NEDD8, GPATCH2L, CELF5, CLEC4G, CLASP2, OSBPL1A, IMPDH1, TUT1, EIF4EBP1, FOXJ3, LHX9, SERPINB6, TNFRSF9, MRPL13, G3BP2, ZDHHC11, SLC12A5, SRGAP2B, SH2B2, FGFR2, C19orf53, KMT2A, MON1A, RUFY3, AGO4,
PES1, AKAIN1, HGH1, POLR2J, AGO2, LPL, TPCN2, SLC25A11, REV3L, TBC1D3L, PGAP1, DAPK3, TOGARAM2, WEE1, MAPKBP1, HYAL1, LMNB2, HMGN1, MMEL1, ATOX1, ARHGEF10L, ATP5MC3, RHBDD3, PC, CLN5,
TTPA, PRG2, SOX30, CHD9, RNF103, GUCY2C, SPEG, HERC3, CEP68, MYLK, POLR2L, PCP2, POP7, ITSN1, MRPS34, SOX5, ADCY4, TAS2R3, AADAC, ZNF322, SEC14L4, SKIC3, ADAD1, EIF2AK1, CALCOCO2,
CCM2L, RSBN1, CCSAP, ZNF395, FBXL17, OST4, CFB, RNF224, OBSL1, JAK2, CDS2, FREM1, ALG3, PRAME, USF1, TM4SF18, MYO15A, KLHL7, PELI2, CRB2, SS18L1, GORASP1, PLEKHA1, HLA-A, AGL,
MSMB, C1orf122, TAGAP, ZNF320, ALKBH3, AAK1, NAA38, UCP2, B4GALT7, GART, ANO9, RBM26, XIRP2, SOAT2, WIPF3, CALHM6, NOP10, SIGLEC12, DCDC1, CREB3L3, SLC35A4, DAZL, RSPH6A, MATN1, MRGPRE,
DMXL1, GPR155, ADISSP, MAP3K2, TAOK1, RALB, PMVK, CENPC, SEC22A, P2RY2, OXA1L, UBE2L3, MAPK8IP3, UBXN7, ZC3H12D, LRRC31, DCAF4L1, IVNS1ABP, ADA2, SDF2L1, IL23R, UQCR11, ALG1, ABI2, COX7A1,
ATP5MJ, ATG2B, RFFL, CISD3, ABLIM2, LGALS13, SYP, PSMB10, CUL7, FAM110A, SERPINB12, HMGCS2, CHRM4, ZNF223, MAL2, PSD4, FER, COBL, CCDC50, CAV3, MRPL17, ADAMTS9, PAN2, FBXO11, NDUFAB1,
APEX2, CALML6, CUEDC2, SLC60A1, MTMR11, PIK3R1, NDUFB6, CMTM8, NUTM2A, NDUFB3, KIAA2012, KIF19, DYRK4, SCUBE3, GPI, EIF2AK2, PAFAH1B1, TMEM223, MBD3L1, DGKD, PPM1B, SETSIP, SLIRP, LSM2, ELOA2,
ZNF761, PPP1R7, TACR2, AP1G1, DDX49, NOP14, LGALS16, DCTN4, HIPK3, SULT2A1, ACP3, NOL3, NRBP1, OSBPL10, RABGAP1L, MAPRE3, FAM231A, NPLOC4, JMJD1C, DSCR4, OR13J1, SMCHD1, PODNL1, KDM3A, MAP3K15,
TUBA1B, DMXL2, FLOT2, NME5, FAM91A1, F11, CDH5, DHX36, PPIL1, MEGF6, TCF7, CBLB, ROR2, ARID4A, ANKAR, SLC25A15, LCE6A, CREBRF, ARL6IP1, ZNF735, CSAG1, RIOK3, THOP1, GON4L, DBP,
BANF1, PNKP, DNAJB14, GARNL3, ABLIM1, FER1L5, CEP295NL, ABHD12, NNMT, INTS2, COX6A1, ITCH, NUDT22, TRIM33, UQCC3, CNST, ALPK2, GAL3ST3, SCAPER, GLYR1, KIAA0586, VPS39, STMN1, RPS6KA4, C2orf92,
MRPS15, LAMC2, MTF2, USP3, PIKFYVE, COG5, CDADC1, TYSND1, PDE6B, GNAL, TMEM258, THUMPD1, TBC1D14, OGG1, H3C7, IPO4, RLF, NPAT, RAE1, OR5M3, SMARCA1, DDOST, PTPA, ENOX1, FEM1C,
TACC1, CTTNBP2, CCND2, STAR, RPS6KC1, LRCH1, PSMB6, SHBG, ATP10D, SLC38A9, TANC1, ZFAND5, RTTN, MID2, PSAP, OTUB2, CELF2, BTBD16, NCOA2, HPCAL1, OR3A2, PSMG3, FAAP20, REC114, SLC22A3,
ZKSCAN8, POLL, CLEC16A, RNASE7, SGK2, ADARB2, PLEKHH2, EFR3A, DDX52, RAB21, MTRNR2L5, RBM44, PIEZO1, MECP2, DLC1, LSM7, HIC2, DLST, SNRPD2, SNRPC, ECE2, ROMO1, EPM2A, LTB, PLXDC1,
NDUFS3, LDLRAD1, KRTAP4-2, ATAD2, TSNAX, MLEC, BOLA3, SPN, FLOT1, TMSB10, FSCN2, SCML1, TRMT112, ASB8, RNMT, SLC38A10, RARA, PLXDC2, ALDH1L1, ZNF791, UGT2B4, CPNE1, CRYM, ZFP36L1, MGAT5B,
SLK, PRKAR1B, PPWD1, PKD2, DGKH, SMARCC2, FOXN3, MIEF1, MARCHF6, RETREG3, RPGRIP1, BMAL1, AFF1, SLC25A22, MFN1, HIPK1, PLEKHJ1, PARK7, NDUFA2, CXCL11, TENM4, PLXNB1, CABIN1, FNIP1, AURKC,
FCRL6, GADD45GIP1, NUTM2B, NEK7, SLC35G2, CCAR2, RASGRP1, TRPC1, YIF1B, MYCBPAP, GPC6, SIGLEC11, MSRB3, GRAMD4, COL11A2, C1orf54, ZNF516, ANKRD44, SPINK5, SLC38A2, PTGR1, DNAH3, DKK2, ATP6AP2, CNTRL,
MRPL47, ACACB, MARCKSL1, GRIA1, PHB1, CENPI, BANP, HSPA4L, MAP4K5, FGF3, ERAL1, ANAPC11, SH3D19, RPP25L, CCL25, HBP1, CHRND, SIL1, PAICS, DCST2, NDUFS6, ZNF451, UBR4, COX8A, NDUFA3,
BCL9, EDA2R, ECI1, ATP1A4, SAMM50, VPS13D, POMGNT1, NLRC4, DPM3, TEAD1, TENT4A, LARP7, IDI1, ARPC1B, BNIP3L, CSN2, NPEPPS, APOO, CCNA2, COPS7A, ZNRD2, CORT, CCDC17, ST3GAL4, LGALS14,
B4GALT1, WDFY2, TOX4, FAM194C, SFI1, RNF186, SEC23IP, PCGF5, SYT11, DCTN1, PLP1, PALM, PIK3C2A, U2AF1, B4GALT2, TRIAP1, NDUFA1, CSAG3, AIFM3, TWIST1, NUTM2D, TAFA2, ANGPT2, RUVBL2, SPAG9,
GARRE1, CNTF, IL1RN, MRPL24, CHRD, GK, SPR, IP6K3, EDN2, KLHL10, TIMM13, CHMP2A, LTBP4, ADTRP, TTLL7, ARIH2, CCDC186, MYL2, PTPRF, KIF21B, PLSCR1, ZC3H7A, TSFM, HBQ1, OR52R1,
COX10, PPFIBP2, SETD5, TSGA10, RICTOR, ATP5PF, SETBP1, BEST2, BCAR3, LAGE3, ACSF2, DENND6A, PHTF1, PUM2, MAGEA12, KRTAP29-1, KATNIP, MYOM1, SNRPF, TMEM88, KRT79, SP2, TAOK2, PFN1, SMPD4,
MRPL11, SNRPE, CSF3, SMC5, DAD1, DLGAP4, PKMYT1, SLC47A1, RS1, DNAH12, PSMB3, DCPS, EIF1AY, PDCD4, CREB3L2, UQCR10, NR2E1, ULK1, RHEBL1, GIPR, MAGEA9B, ZNF644, FAM174C, FGF13, MRPL51,
NDUFB2, TBCB, SMAD4, C1orf21, XKRX, CASQ1, BACH2, ITGAX, SYS1, CCS, ATP5ME, NADK, ISOC2, STPG2, NUP153, HAO2, XKR6, KCTD9, MRPL12, NAA20, TNKS, CYLD, RGL3, NUP93, GOLGA2,
TSPAN33, TPD52L1, CACNA1E, GLOD5, SLC39A12, RBM45, MAP1S, LTF, LCE2C, BRPF3, TMEM26, NPM3, TNR, TBC1D3F, CC2D1A, ACTC1, WDR27, MAP2, BAX, NFE2, BRWD1, SAC3D1, DNM2, HS6ST2, KIF1B,
NODAL, DHRS4L2, CFLAR, WDR35, RNF217, PLGLB2, ZDHHC12, BPIFB4, SEMA3D, CERCAM, MALT1, MTR, POLR2I, UBN1, AVIL, DAZ1, MT1B, TAPBP, SLC36A4, TWF2, MRPL27, LEO1, ECM2, THPO, LINC03041,
CEP131, AIFM1, FLNA, MED13L, CNDP1, TBC1D8B, TAB3, DNHD1, SSNA1, HNRNPUL1, MAGEA11, NOL11, RNF144A, JAK1, ARFGAP2, ARHGAP32, PDE4A, ZSCAN21, SF3B5, KRT73, MDN1, NR0B2, LSM3, OBP2A, CYP19A1,
DOCK9, KDM7A, ZDHHC13, MZT2A, POU5F1B, KCTD1, ASXL1, ZGRF1, NDUFAF4, FARSA, CYTH3, CD22, AADACL3, TC2N, CTSE, FOXO1, SMARCA4, RBM12, CDKAL1, USP53, SEC24C, HM13, HECTD3, FBXO31, CYP8B1,
CXCL14, COPS9, BRWD3, XRN1, APLF, CHD3, TBC1D3H, GRB14, AP5Z1, TPP1, SLC25A20, MED13, SEC61B, ATP5MF, BATF, OSM, GAPVD1, DZIP1L, TEX9, SRSF11, COPS6, C2orf72, SMC1B, SIK2, BARD1,
CDK16, NLRC3, HYAL2, COA4, CPNE5, USP47, SLC5A11, MATCAP1, ATRIP, LONRF1, PUS7, POLR2E, BCL6, CALCOCO1, HAVCR2, RAPGEFL1, MBD3, RB1CC1, GGNBP2, MID1, CCDC68, CFAP70, CNOT12, CTPS1, FOXP3,
CRELD2, FAM3D, P2RY6, TIMM8B, FOXJ2, DAZ4, EIF3K, AASS, SCAMP3, PPM1A, TAS2R40, EPS15, PGC, MARCHF7, CARD8, NUBP2, CPNE4, ESYT2, TMEM208, NDRG2, NLRP1, PPARG, RIC1, NDUFAF3, EPHB6,
KRT19, AURKAIP1, CTDP1, KRTAP11-1, C9orf72, ITGAM, LAYN, BTBD9, ATP5MC1, ABCA7, ALG8, NDST1, IKZF5, PABPC4L, PGGHG, EDEM2, EPHA10, SPATA22, CFL1, ZNG1A, WDR25, SLC6A9, JOSD2, CDK2AP2, TIMM10,
IVD, CEP55, DOK2, GPR15, ZRANB1, ICA1, PLD4, ACADM, AOC2, CLCN2, LAMTOR1, STYXL1, SLC47A2, MGAT4B, CSPG4, SLC25A19, C3orf18, HELB, DAZ3, NCLN, RBM47, LHX2, LMAN2, GPR160, NDUFS2,
CAMK1D, SDHAF3, SEL1L2, SF3B1, PPP1R26, ZDBF2, CFAP157, EPO, NDUFC2, SPATA18, CHRNB2, SRXN1, SH2D2A, TLDC2, PRKAR1A, HDAC7, ANXA5, NEBL, TOMM22, USP50, CLK4, NDUFA12, KLHL24, ANKRD36B, KCNE4,
ZACN, ECHS1, UBR5, MEF2A, UBL5, RAB30, OR9Q2, TRAPPC1, CCDC124, HSPBP1, SSR4, CUL1, NADK2, SLC2A6, GRK2, ATP5MG, FIBP, DENND2C, CBLIF, PFDN6, PARD3, PNPLA6, MIB1, DAZ2, LCE2D,
CDK5, MFSD6L, OSBPL8, COA3, PRMT1, ASTN2, H2BC9, ZFP3, ANKRD12, LCE2B, OSBPL9, AKAP9, FREM2, OR1B1, PSMC3IP, NABP2, COLGALT1, PIAS2, ADAR, NFATC2, CDV3, TBC1D12, AMBRA1, OBI1, MAPK8,
DLGAP1, AFDN, ACAP2, TFR2, MAD1L1, RNF19A, RC3H1, C2, IDH1, HMG20B, FBLIM1, ERBIN, PSMB5, TCF20, ANKDD1A, SOX13, DOHH, MKLN1, KIF2A, SMURF1, CLDND1, ALDH3B1, ANGPT1, SNCB, NT5DC1,
FRMD6, FXYD6, KRTAP4-4, CPEB2, VRTN, CHCHD1, SRM, LRRK2, DDX42, PPIB, PPP2CA, ATP11B, CCR6, TTLL3, NLGN3, WFDC10A, EGFLAM, XKR9, KIF1C, NR1D2, ZNF385A, TUBGCP4, TNP1, SQSTM1, DCST1,
KMT2C, PHF6, E2F1, TRPT1, PML, STS, DCTPP1, HOOK3, RALGAPA1, ABHD3, CREB3, CAPN7, SEMA4D, CD160, SEC61G, ENGASE, WDR81, F2R, APLNR, ATP7A, FKBPL, C9orf40, APBB3, MFSD2B, IRGQ,
ZNF576, NR2F6, PLEKHA5, FXYD6-FXYD2, HECA, MRPL28, FRMD3, CUL9, TGM5, RBM17, RNF115, SORBS1, L3MBTL1, RIPOR3, OR6B1, NDUFAF8, CYCS, AKNA, TUSC1, PRKCH, OSER1, C12orf76, CCDC80, TATDN3, GCK,
DTYMK, DDR1, EXOC1, COLQ, LSM4, PTAFR, KRT8, WDR26, SASH1, KLF9, ULK3, VIPR1, CAB39L, NFASC, POU2F1, MRPL18, SEC24B, FYCO1, SLC52A2, PRR9, NTRK1, STOML2, ZNF385B, XRN2, APOA5,
SOX10, SLC30A3, PLEKHA4, RPN1, PAFAH1B3, OR10G7, PLOD2, SOD1, RNF146, TNKS2, PELI1, EZH1, FBXL5, AFF4, CREM, FAM193B, SSMEM1, EBNA1BP2, TXNDC17, ANKRD28, VPS13B, CLIP4, USP48, CLMB, FMNL3,
DAAM1, SPTSSA, PALD1, ARID4B, CRYGS, CD53, GTF3C6, MAPKAP1, AEBP2, FITM1, TSPAN32, ZMIZ1, GNGT2, LILRB2, GLB1L, SCLT1, TCF3, SGPL1, ZNF292, MRPS11, BCL2L12, BPIFC, RABEPK, RAB1B, PCDHB9,
DENND4C, SLC25A1, METTL13, EIF4G1, PPP5C, CDC25B, NTM, KIFC3, PSMA7, TKT, RILPL1, POLR2G, GKAP1, AGO1, ACP2, SEPTIN10, GPR179, DUSP10, NMRK2, NR1D1, TBC1D15, TACO1, CEACAM19, FDFT1, NUCB2,
ZNF653, MRPL58, PFKL, AKAP13, POLR3K, SMU1, PKP4, RALGPS2, MACROD2, SEC14L3, PTPN2, CES2, ARL2, RNF123, EXOSC4, MYO6, RNF8, ZNF608, CEP76, MARCHF5, CTSA, FAM181A, JMY, RHOBTB3, CCDC88B,
GABARAPL1, HDAC10, WDR31, LRIT2, SNU13, SLC16A13, NETO2, GCN1, EMC3, PDCD1, TGM2, ARIH1, COX6B1, RNF38, MRPL52, ZNF483, SMARCB1, MRPS26, TPD52, ERO1B, PXDNL, ITPKA, RUNX1T1, TENT2, SAMD8,
KRT9, UQCRQ, ZNF157, FXR1, DST, NMT2, MRPS7

Transcription factor: RORA (RAR related orphan receptor A)
